microRNA set: ACCGACU
Species: Homo sapiens
Database: miEAA, miRBase Seed family mature

microRNAs (1):
- hsa-miR-6510-3p
